integrin binding (GO:0005178)
Homo sapiens, miEAA, GO Annotations indirect mature

microRNAs (1440):
hsa-miR-548bb-5p, hsa-miR-6864-5p, hsa-miR-4740-3p, hsa-miR-6852-5p, hsa-miR-454-3p, hsa-miR-199a-3p, hsa-miR-6803-5p, hsa-miR-503-5p, hsa-miR-15b-5p, hsa-miR-335-3p, hsa-miR-515-3p, hsa-miR-7855-5p, hsa-miR-34b-5p, hsa-miR-597-5p, hsa-miR-524-5p, hsa-miR-625-3p, hsa-miR-16-1-3p, hsa-miR-4539, hsa-miR-1255b-5p, hsa-miR-188-5p, hsa-miR-2467-5p, hsa-miR-499b-5p, hsa-miR-7110-3p, hsa-miR-4481, hsa-miR-452-5p,
hsa-miR-6794-5p, hsa-miR-3943, hsa-miR-6830-3p, hsa-miR-5094, hsa-miR-3202, hsa-miR-664b-3p, hsa-miR-429, hsa-miR-4262, hsa-miR-887-5p, hsa-miR-4704-5p, hsa-miR-99b-3p, hsa-miR-4450, hsa-miR-372-3p, hsa-miR-769-5p, hsa-miR-4677-5p, hsa-miR-154-3p, hsa-miR-580-5p, hsa-miR-520d-5p, hsa-miR-4804-3p, hsa-miR-145-5p, hsa-miR-505-5p, hsa-miR-6732-3p, hsa-miR-548bb-3p, hsa-miR-3182, hsa-miR-4683,
hsa-miR-660-3p, hsa-miR-6778-3p, hsa-miR-6718-5p, hsa-miR-6715b-5p, hsa-miR-4764-3p, hsa-miR-3187-5p, hsa-miR-6771-3p, hsa-miR-223-5p, hsa-miR-1304-5p, hsa-miR-1273h-5p, hsa-miR-876-3p, hsa-miR-4783-3p, hsa-miR-6728-3p, hsa-miR-656-3p, hsa-miR-345-5p, hsa-miR-197-5p, hsa-miR-5699-3p, hsa-miR-6073, hsa-miR-371b-5p, hsa-miR-1255a, hsa-miR-4292, hsa-miR-889-3p, hsa-miR-4778-3p, hsa-miR-375-3p, hsa-miR-153-3p,
hsa-miR-7114-3p, hsa-miR-532-5p, hsa-miR-33b-5p, hsa-miR-1264, hsa-miR-5006-3p, hsa-miR-5582-5p, hsa-miR-432-5p, hsa-miR-6124, hsa-miR-6751-5p, hsa-miR-548z, hsa-miR-3165, hsa-miR-1293, hsa-miR-302b-3p, hsa-miR-29b-3p, hsa-miR-297, hsa-miR-762, hsa-miR-6733-5p, hsa-miR-495-3p, hsa-miR-4319, hsa-miR-548w, hsa-miR-28-5p, hsa-miR-3682-5p, hsa-miR-219a-1-3p, hsa-miR-595, hsa-miR-22-5p,
hsa-miR-4316, hsa-miR-527, hsa-miR-647, hsa-miR-548az-5p, hsa-miR-4665-5p, hsa-miR-3671, hsa-miR-4682, hsa-miR-6757-5p, hsa-miR-4453, hsa-miR-4767, hsa-miR-181c-3p, hsa-miR-6812-3p, hsa-miR-7152-5p, hsa-miR-3689c, hsa-miR-582-5p, hsa-miR-4257, hsa-miR-6804-3p, hsa-miR-4763-3p, hsa-miR-1252-5p, hsa-miR-6882-3p, hsa-miR-615-5p, hsa-miR-6848-5p, hsa-miR-4477a, hsa-miR-548aj-3p, hsa-miR-342-3p,
hsa-miR-939-3p, hsa-miR-380-3p, hsa-miR-93-3p, hsa-miR-4638-5p, hsa-miR-5582-3p, hsa-miR-6799-5p, hsa-miR-4295, hsa-miR-3133, hsa-miR-6893-3p, hsa-miR-6870-5p, hsa-miR-766-3p, hsa-miR-3120-5p, hsa-miR-4485-5p, hsa-miR-6072, hsa-miR-4745-3p, hsa-miR-133a-3p, hsa-miR-19a-3p, hsa-miR-3186-3p, hsa-miR-6511a-3p, hsa-miR-4752, hsa-miR-600, hsa-miR-3621, hsa-miR-377-3p, hsa-miR-5092, hsa-miR-7111-5p,
hsa-miR-4685-3p, hsa-miR-657, hsa-miR-1976, hsa-miR-363-5p, hsa-miR-5011-5p, hsa-miR-3135b, hsa-miR-4531, hsa-miR-516b-5p, hsa-miR-6787-3p, hsa-miR-3661, hsa-miR-6855-3p, hsa-miR-4299, hsa-miR-892c-5p, hsa-miR-370-5p, hsa-miR-548ar-3p, hsa-miR-1226-3p, hsa-miR-198, hsa-miR-6818-3p, hsa-miR-548d-5p, hsa-miR-4475, hsa-miR-4711-3p, hsa-miR-490-5p, hsa-miR-378b, hsa-miR-5000-5p, hsa-miR-514b-5p,
hsa-miR-195-5p, hsa-miR-378a-3p, hsa-miR-6502-5p, hsa-miR-526b-5p, hsa-miR-6876-5p, hsa-miR-33b-3p, hsa-miR-548o-3p, hsa-miR-6805-3p, hsa-miR-302e, hsa-miR-4293, hsa-miR-4269, hsa-miR-2682-5p, hsa-miR-328-3p, hsa-miR-6132, hsa-miR-4652-3p, hsa-miR-6890-3p, hsa-miR-940, hsa-miR-4275, hsa-miR-7845-5p, hsa-miR-15b-3p, hsa-miR-3129-5p, hsa-miR-2681-5p, hsa-miR-3177-5p, hsa-miR-3127-5p, hsa-miR-6845-3p,
hsa-miR-548t-3p, hsa-miR-553, hsa-miR-498-5p, hsa-miR-16-2-3p, hsa-miR-6791-3p, hsa-miR-371a-3p, hsa-miR-106a-5p, hsa-miR-3173-3p, hsa-miR-6781-3p, hsa-miR-339-3p, hsa-let-7a-5p, hsa-miR-1307-3p, hsa-miR-1276, hsa-let-7c-5p, hsa-miR-654-3p, hsa-miR-3665, hsa-miR-6762-5p, hsa-miR-449b-5p, hsa-miR-6504-5p, hsa-miR-548ap-5p, hsa-miR-6756-5p, hsa-miR-371a-5p, hsa-miR-6827-3p, hsa-miR-543, hsa-miR-4640-3p,
hsa-miR-92b-3p, hsa-miR-767-5p, hsa-miR-4661-3p, hsa-miR-1228-3p, hsa-miR-431-5p, hsa-miR-6128, hsa-miR-4492, hsa-miR-6789-3p, hsa-miR-548av-3p, hsa-miR-7843-3p, hsa-miR-29b-1-5p, hsa-miR-135b-5p, hsa-miR-329-3p, hsa-miR-6875-3p, hsa-miR-6783-3p, hsa-miR-4729, hsa-miR-1193, hsa-miR-3152-5p, hsa-miR-153-5p, hsa-miR-6778-5p, hsa-miR-4720-5p, hsa-miR-193b-3p, hsa-miR-190a-5p, hsa-miR-4500, hsa-miR-519e-3p,
hsa-miR-557, hsa-miR-3934-5p, hsa-miR-3074-5p, hsa-miR-1296-5p, hsa-miR-449c-5p, hsa-miR-3122, hsa-miR-3117-5p, hsa-miR-520c-3p, hsa-miR-548u, hsa-miR-6763-3p, hsa-miR-6079, hsa-miR-4287, hsa-miR-6784-3p, hsa-miR-6873-3p, hsa-miR-6783-5p, hsa-miR-3119, hsa-miR-511-3p, hsa-miR-421, hsa-miR-8082, hsa-miR-548am-3p, hsa-miR-23b-3p, hsa-miR-150-5p, hsa-miR-3185, hsa-miR-4267, hsa-miR-6795-3p,
hsa-miR-30e-5p, hsa-miR-4701-5p, hsa-miR-130b-3p, hsa-miR-646, hsa-miR-2114-5p, hsa-miR-4449, hsa-miR-3922-3p, hsa-miR-4695-3p, hsa-miR-222-5p, hsa-miR-216a-5p, hsa-miR-642b-3p, hsa-miR-6889-5p, hsa-miR-4465, hsa-miR-185-5p, hsa-let-7a-3p, hsa-miR-4533, hsa-miR-7152-3p, hsa-miR-3183, hsa-miR-148a-3p, hsa-miR-4716-5p, hsa-miR-7156-3p, hsa-miR-3662, hsa-miR-6747-5p, hsa-miR-548at-3p, hsa-miR-585-3p,
hsa-miR-6766-5p, hsa-miR-6849-3p, hsa-miR-3910, hsa-miR-3136-3p, hsa-miR-1253, hsa-miR-122-5p, hsa-miR-30d-5p, hsa-miR-143-5p, hsa-miR-425-5p, hsa-miR-6747-3p, hsa-miR-1290, hsa-miR-635, hsa-miR-4688, hsa-miR-548au-5p, hsa-miR-548j-3p, hsa-miR-4692, hsa-miR-5195-3p, hsa-miR-301b-3p, hsa-miR-5588-5p, hsa-miR-612, hsa-miR-5700, hsa-miR-3685, hsa-miR-32-5p, hsa-miR-4438, hsa-miR-516a-5p,
hsa-miR-6744-3p, hsa-miR-6791-5p, hsa-miR-135b-3p, hsa-miR-137-3p, hsa-miR-487b-3p, hsa-miR-4457, hsa-miR-548am-5p, hsa-miR-5696, hsa-miR-6835-5p, hsa-miR-212-3p, hsa-miR-7109-3p, hsa-miR-7853-5p, hsa-miR-205-3p, hsa-miR-6764-5p, hsa-miR-6069, hsa-miR-6871-5p, hsa-miR-1295b-5p, hsa-miR-3682-3p, hsa-miR-7154-3p, hsa-miR-5008-5p, hsa-miR-548x-5p, hsa-miR-6501-3p, hsa-miR-185-3p, hsa-miR-30a-3p, hsa-miR-892a,
hsa-miR-4684-5p, hsa-miR-888-3p, hsa-miR-7155-3p, hsa-miR-3191-5p, hsa-miR-325, hsa-miR-6821-3p, hsa-miR-4706, hsa-miR-3622b-3p, hsa-miR-548aw, hsa-miR-8060, hsa-miR-7151-3p, hsa-miR-3148, hsa-miR-4490, hsa-miR-4722-3p, hsa-miR-3913-5p, hsa-miR-412-3p, hsa-miR-4486, hsa-miR-17-5p, hsa-miR-760, hsa-miR-6864-3p, hsa-miR-502-3p, hsa-miR-1236-3p, hsa-miR-5590-3p, hsa-miR-3919, hsa-miR-3609,
hsa-miR-3929, hsa-miR-4779, hsa-miR-4495, hsa-miR-1972, hsa-miR-5190, hsa-miR-452-3p, hsa-miR-4653-5p, hsa-miR-29a-3p, hsa-miR-670-5p, hsa-miR-183-3p, hsa-miR-6857-3p, hsa-miR-1915-5p, hsa-miR-5197-3p, hsa-miR-4472, hsa-miR-2115-5p, hsa-miR-4328, hsa-miR-3688-5p, hsa-miR-125a-5p, hsa-miR-5693, hsa-miR-642a-3p, hsa-miR-5585-5p, hsa-miR-3924, hsa-miR-20b-5p, hsa-miR-6878-5p, hsa-miR-342-5p,
hsa-miR-2681-3p, hsa-miR-624-5p, hsa-miR-6804-5p, hsa-miR-5189-5p, hsa-miR-4520-5p, hsa-miR-1233-3p, hsa-miR-6516-5p, hsa-miR-4273, hsa-miR-4691-5p, hsa-miR-203b-3p, hsa-miR-4802-3p, hsa-miR-373-5p, hsa-miR-20a-3p, hsa-miR-6752-5p, hsa-miR-4258, hsa-miR-4434, hsa-miR-4433a-3p, hsa-miR-203a-3p, hsa-miR-7112-5p, hsa-miR-6515-3p, hsa-miR-1284, hsa-miR-548aq-3p, hsa-miR-4300, hsa-miR-6758-5p, hsa-miR-5702,
hsa-miR-6512-3p, hsa-miR-6770-5p, hsa-miR-6516-3p, hsa-miR-31-3p, hsa-miR-6499-3p, hsa-let-7g-3p, hsa-miR-497-5p, hsa-miR-4714-3p, hsa-miR-3130-5p, hsa-miR-1260b, hsa-miR-620, hsa-miR-3197, hsa-miR-3689a-3p, hsa-miR-7-2-3p, hsa-miR-126-3p, hsa-miR-6511b-3p, hsa-miR-4276, hsa-miR-567, hsa-miR-3121-3p, hsa-miR-548e-5p, hsa-miR-6825-5p, hsa-miR-1908-5p, hsa-miR-5589-5p, hsa-miR-4421, hsa-miR-644a,
hsa-miR-218-5p, hsa-miR-519a-3p, hsa-miR-103a-3p, hsa-miR-8055, hsa-miR-1915-3p, hsa-miR-493-5p, hsa-miR-4513, hsa-miR-4747-5p, hsa-miR-4528, hsa-miR-7106-5p, hsa-miR-136-3p, hsa-miR-324-5p, hsa-miR-146a-5p, hsa-miR-4325, hsa-let-7d-5p, hsa-miR-636, hsa-miR-4418, hsa-miR-323b-3p, hsa-miR-5681a, hsa-miR-6514-3p, hsa-miR-605-3p, hsa-miR-6731-3p, hsa-miR-6802-3p, hsa-miR-4441, hsa-miR-3926,
hsa-miR-4468, hsa-miR-520a-5p, hsa-miR-8084, hsa-miR-223-3p, hsa-miR-7-1-3p, hsa-miR-125b-5p, hsa-miR-3065-5p, hsa-miR-6893-5p, hsa-miR-144-3p, hsa-miR-6507-5p, hsa-miR-548ad-5p, hsa-miR-6779-5p, hsa-miR-8071, hsa-miR-215-5p, hsa-miR-548as-5p, hsa-miR-504-3p, hsa-miR-19b-3p, hsa-miR-432-3p, hsa-miR-484, hsa-miR-8053, hsa-miR-548g-5p, hsa-miR-6838-3p, hsa-miR-2278, hsa-miR-3678-3p, hsa-miR-451b,
hsa-miR-105-5p, hsa-miR-642b-5p, hsa-miR-4698, hsa-miR-548aj-5p, hsa-miR-30b-5p, hsa-miR-125a-3p, hsa-miR-520d-3p, hsa-miR-139-3p, hsa-miR-4693-3p, hsa-miR-3115, hsa-miR-4793-5p, hsa-miR-6759-3p, hsa-miR-23a-3p, hsa-miR-5001-5p, hsa-miR-548e-3p, hsa-miR-382-3p, hsa-miR-6754-5p, hsa-miR-30c-2-3p, hsa-miR-424-5p, hsa-miR-4672, hsa-miR-6738-5p, hsa-miR-6894-5p, hsa-miR-132-3p, hsa-miR-658, hsa-miR-4488,
hsa-miR-378f, hsa-miR-7113-3p, hsa-miR-4640-5p, hsa-miR-1270, hsa-miR-3664-3p, hsa-miR-4659a-3p, hsa-miR-450b-5p, hsa-miR-190b-5p, hsa-miR-4433b-3p, hsa-miR-6851-5p, hsa-miR-3941, hsa-miR-6078, hsa-miR-4723-3p, hsa-miR-4722-5p, hsa-miR-671-5p, hsa-miR-3689b-3p, hsa-miR-6773-5p, hsa-miR-3917, hsa-miR-483-5p, hsa-miR-648, hsa-miR-4493, hsa-miR-4423-5p, hsa-miR-3167, hsa-miR-6801-5p, hsa-miR-3163,
hsa-miR-6125, hsa-miR-6809-3p, hsa-miR-6807-5p, hsa-miR-4659b-3p, hsa-miR-101-3p, hsa-miR-6891-3p, hsa-let-7f-5p, hsa-miR-367-5p, hsa-miR-211-5p, hsa-miR-23c, hsa-miR-6507-3p, hsa-miR-221-3p, hsa-miR-6513-5p, hsa-miR-6729-5p, hsa-miR-5691, hsa-miR-30c-1-3p, hsa-miR-4789-5p, hsa-miR-6733-3p, hsa-miR-8059, hsa-miR-301a-3p, hsa-miR-4733-3p, hsa-miR-4799-3p, hsa-miR-6892-3p, hsa-miR-8485, hsa-miR-148b-3p,
hsa-miR-631, hsa-miR-133a-5p, hsa-miR-4282, hsa-miR-6840-3p, hsa-miR-3612, hsa-miR-6722-5p, hsa-miR-6830-5p, hsa-miR-6833-3p, hsa-miR-200a-3p, hsa-miR-4447, hsa-miR-449a, hsa-miR-627-3p, hsa-miR-4291, hsa-miR-519c-3p, hsa-miR-6822-5p, hsa-miR-630, hsa-miR-5690, hsa-miR-491-5p, hsa-miR-181a-5p, hsa-miR-6086, hsa-miR-6891-5p, hsa-miR-378g, hsa-miR-1245b-3p, hsa-miR-548ak, hsa-miR-3927-3p,
hsa-miR-4314, hsa-miR-302f, hsa-miR-576-5p, hsa-miR-510-3p, hsa-miR-378h, hsa-miR-181c-5p, hsa-miR-548as-3p, hsa-miR-6868-3p, hsa-miR-1910-3p, hsa-miR-10a-3p, hsa-miR-4439, hsa-miR-106b-5p, hsa-miR-202-3p, hsa-miR-1256, hsa-miR-4289, hsa-miR-6895-3p, hsa-miR-15a-3p, hsa-miR-6780a-3p, hsa-miR-3162-5p, hsa-miR-134-5p, hsa-miR-663b, hsa-miR-6860, hsa-miR-629-3p, hsa-miR-219b-3p, hsa-miR-6724-5p,
hsa-miR-1233-5p, hsa-miR-6822-3p, hsa-miR-4430, hsa-miR-562, hsa-miR-2277-3p, hsa-miR-4664-5p, hsa-miR-3152-3p, hsa-miR-149-5p, hsa-miR-373-3p, hsa-miR-559, hsa-miR-4469, hsa-miR-637, hsa-miR-6880-5p, hsa-miR-1299, hsa-miR-6765-5p, hsa-miR-943, hsa-miR-128-3p, hsa-miR-6080, hsa-miR-6793-3p, hsa-miR-3681-3p, hsa-miR-6818-5p, hsa-miR-5697, hsa-miR-374c-3p, hsa-miR-3194-3p, hsa-miR-19b-1-5p,
hsa-miR-140-5p, hsa-miR-455-3p, hsa-miR-1297, hsa-miR-494-3p, hsa-miR-199b-5p, hsa-miR-1275, hsa-miR-514a-5p, hsa-miR-935, hsa-miR-4302, hsa-miR-4731-5p, hsa-miR-3176, hsa-miR-4270, hsa-miR-5003-5p, hsa-miR-7150, hsa-miR-1910-5p, hsa-miR-3667-3p, hsa-miR-4720-3p, hsa-miR-7157-5p, hsa-miR-1183, hsa-miR-4745-5p, hsa-miR-3184-5p, hsa-miR-3121-5p, hsa-miR-197-3p, hsa-miR-302a-5p, hsa-miR-4666a-5p,
hsa-miR-5680, hsa-miR-517-5p, hsa-miR-616-5p, hsa-miR-518c-5p, hsa-miR-1279, hsa-miR-744-3p, hsa-miR-505-3p, hsa-miR-3714, hsa-miR-593-3p, hsa-miR-206, hsa-let-7i-5p, hsa-miR-362-3p, hsa-miR-556-3p, hsa-miR-141-5p, hsa-miR-518a-5p, hsa-miR-8062, hsa-miR-16-5p, hsa-miR-6782-3p, hsa-miR-4429, hsa-miR-4456, hsa-miR-4746-5p, hsa-miR-34c-5p, hsa-miR-1-5p, hsa-miR-5588-3p, hsa-miR-6853-3p,
hsa-miR-4644, hsa-miR-4744, hsa-miR-98-3p, hsa-miR-6833-5p, hsa-miR-6817-3p, hsa-miR-548ay-5p, hsa-miR-548ae-5p, hsa-miR-30a-5p, hsa-miR-548i, hsa-miR-4308, hsa-miR-302d-5p, hsa-miR-9-3p, hsa-miR-3935, hsa-miR-6749-3p, hsa-miR-1909-3p, hsa-miR-4538, hsa-miR-4710, hsa-miR-6734-3p, hsa-miR-3677-5p, hsa-miR-5580-3p, hsa-miR-6513-3p, hsa-miR-7160-5p, hsa-miR-3123, hsa-miR-379-5p, hsa-miR-485-5p,
hsa-miR-3925-3p, hsa-miR-4732-3p, hsa-miR-6074, hsa-miR-5006-5p, hsa-miR-320b, hsa-miR-17-3p, hsa-miR-548v, hsa-miR-6785-5p, hsa-miR-3663-5p, hsa-miR-1229-5p, hsa-miR-675-5p, hsa-miR-18b-5p, hsa-miR-7158-3p, hsa-miR-4670-3p, hsa-miR-26a-5p, hsa-miR-5701, hsa-miR-500b-3p, hsa-miR-4798-5p, hsa-miR-548q, hsa-miR-3064-5p, hsa-miR-3907, hsa-miR-199a-5p, hsa-miR-138-2-3p, hsa-miR-652-3p, hsa-miR-302d-3p,
hsa-miR-539-5p, hsa-miR-769-3p, hsa-miR-124-3p, hsa-miR-3679-3p, hsa-miR-548a-3p, hsa-miR-548aq-5p, hsa-miR-186-5p, hsa-miR-379-3p, hsa-miR-92a-2-5p, hsa-miR-320a-3p, hsa-miR-152-5p, hsa-miR-523-3p, hsa-miR-548ap-3p, hsa-miR-6722-3p, hsa-miR-6867-5p, hsa-miR-4756-3p, hsa-miR-744-5p, hsa-miR-320d, hsa-miR-483-3p, hsa-miR-18a-3p, hsa-miR-548ah-5p, hsa-miR-4499, hsa-miR-608, hsa-miR-6856-5p, hsa-miR-5692c,
hsa-miR-34a-5p, hsa-miR-607, hsa-miR-26b-3p, hsa-miR-25-5p, hsa-miR-376a-5p, hsa-miR-5581-3p, hsa-miR-1343-3p, hsa-miR-8073, hsa-miR-4736, hsa-miR-298, hsa-miR-3132, hsa-miR-194-5p, hsa-miR-4673, hsa-miR-27b-3p, hsa-miR-4470, hsa-miR-1200, hsa-miR-6720-5p, hsa-miR-3140-5p, hsa-miR-4662a-5p, hsa-miR-6847-3p, hsa-miR-6511a-5p, hsa-miR-6732-5p, hsa-miR-525-5p, hsa-miR-5580-5p, hsa-miR-665,
hsa-miR-6790-3p, hsa-miR-3666, hsa-miR-1322, hsa-miR-877-3p, hsa-miR-487a-3p, hsa-miR-27a-3p, hsa-miR-369-3p, hsa-miR-6846-3p, hsa-miR-6077, hsa-miR-4651, hsa-miR-548s, hsa-miR-5703, hsa-miR-2467-3p, hsa-miR-3200-3p, hsa-miR-6829-3p, hsa-miR-196a-3p, hsa-miR-3141, hsa-miR-8070, hsa-miR-6836-5p, hsa-miR-138-5p, hsa-miR-370-3p, hsa-miR-663a, hsa-miR-539-3p, hsa-miR-1268a, hsa-miR-3975,
hsa-miR-4709-5p, hsa-miR-4266, hsa-miR-4271, hsa-miR-6788-5p, hsa-let-7g-5p, hsa-miR-548l, hsa-miR-3199, hsa-miR-6798-5p, hsa-miR-107, hsa-miR-6812-5p, hsa-miR-5193, hsa-miR-3937, hsa-miR-122-3p, hsa-miR-548a-5p, hsa-miR-6811-3p, hsa-miR-5787, hsa-miR-7-5p, hsa-miR-542-3p, hsa-miR-143-3p, hsa-miR-5689, hsa-miR-4537, hsa-miR-127-5p, hsa-miR-133b, hsa-miR-4312, hsa-miR-335-5p,
hsa-miR-548aa, hsa-miR-4697-3p, hsa-miR-4658, hsa-miR-365b-5p, hsa-miR-6870-3p, hsa-miR-561-5p, hsa-miR-6089, hsa-miR-4521, hsa-miR-1321, hsa-miR-6765-3p, hsa-miR-770-5p, hsa-miR-3936, hsa-miR-5587-3p, hsa-miR-4753-3p, hsa-miR-5186, hsa-miR-4284, hsa-miR-3650, hsa-miR-6777-5p, hsa-miR-1-3p, hsa-miR-6790-5p, hsa-miR-224-3p, hsa-miR-140-3p, hsa-miR-764, hsa-miR-4306, hsa-miR-9500,
hsa-miR-1237-5p, hsa-miR-320c, hsa-miR-661, hsa-miR-10b-5p, hsa-miR-422a, hsa-miR-6502-3p, hsa-miR-1273h-3p, hsa-miR-511-5p, hsa-miR-1179, hsa-miR-605-5p, hsa-miR-5571-5p, hsa-miR-4506, hsa-miR-4525, hsa-miR-148a-5p, hsa-miR-6843-3p, hsa-miR-4796-3p, hsa-miR-3972, hsa-miR-299-3p, hsa-miR-4497, hsa-miR-1295b-3p, hsa-miR-652-5p, hsa-miR-6760-5p, hsa-miR-24-3p, hsa-miR-1260a, hsa-miR-3652,
hsa-miR-200b-3p, hsa-miR-6736-3p, hsa-miR-625-5p, hsa-miR-2682-3p, hsa-miR-1206, hsa-miR-6134, hsa-miR-106a-3p, hsa-miR-100-5p, hsa-miR-4446-5p, hsa-miR-214-5p, hsa-miR-548k, hsa-miR-1207-5p, hsa-miR-1301-3p, hsa-miR-6845-5p, hsa-miR-3921, hsa-miR-4476, hsa-miR-3529-3p, hsa-miR-4766-5p, hsa-miR-486-3p, hsa-miR-3691-3p, hsa-miR-873-5p, hsa-miR-532-3p, hsa-miR-1249-5p, hsa-miR-548ac, hsa-miR-519b-3p,
hsa-miR-6744-5p, hsa-miR-1294, hsa-miR-30e-3p, hsa-miR-651-3p, hsa-miR-340-3p, hsa-miR-4735-3p, hsa-miR-877-5p, hsa-miR-7850-5p, hsa-miR-513c-5p, hsa-miR-520a-3p, hsa-miR-580-3p, hsa-miR-29a-5p, hsa-miR-4723-5p, hsa-miR-4522, hsa-miR-181d-5p, hsa-miR-7977, hsa-miR-7162-3p, hsa-miR-6844, hsa-miR-1305, hsa-miR-193a-3p, hsa-miR-5692b, hsa-miR-1265, hsa-miR-676-5p, hsa-miR-6792-3p, hsa-miR-548p,
hsa-miR-129-5p, hsa-miR-4524b-5p, hsa-miR-548y, hsa-miR-766-5p, hsa-miR-126-5p, hsa-miR-1283, hsa-miR-6787-5p, hsa-miR-548f-3p, hsa-miR-6743-5p, hsa-miR-6814-5p, hsa-miR-589-3p, hsa-miR-548h-5p, hsa-miR-6847-5p, hsa-miR-8064, hsa-miR-371b-3p, hsa-miR-4786-5p, hsa-miR-887-3p, hsa-miR-4795-5p, hsa-miR-4695-5p, hsa-miR-448, hsa-miR-3149, hsa-miR-1250-3p, hsa-miR-450a-1-3p, hsa-miR-98-5p, hsa-miR-3136-5p,
hsa-miR-4263, hsa-miR-3692-5p, hsa-miR-670-3p, hsa-miR-30d-3p, hsa-miR-1827, hsa-miR-326, hsa-miR-320e, hsa-miR-7156-5p, hsa-miR-675-3p, hsa-miR-30c-5p, hsa-miR-3162-3p, hsa-miR-323a-5p, hsa-miR-6515-5p, hsa-miR-515-5p, hsa-miR-4435, hsa-miR-4750-3p, hsa-miR-3126-3p, hsa-miR-548av-5p, hsa-miR-765, hsa-miR-520e-3p, hsa-miR-1266-5p, hsa-miR-5010-5p, hsa-miR-6070, hsa-miR-4790-3p, hsa-miR-149-3p,
hsa-miR-1252-3p, hsa-miR-6731-5p, hsa-miR-7111-3p, hsa-miR-4516, hsa-miR-3179, hsa-miR-4310, hsa-miR-548o-5p, hsa-miR-1267, hsa-miR-26a-2-3p, hsa-miR-18a-5p, hsa-miR-588, hsa-miR-6878-3p, hsa-miR-4768-5p, hsa-miR-4329, hsa-miR-4694-5p, hsa-miR-6514-5p, hsa-miR-221-5p, hsa-let-7b-3p, hsa-miR-1228-5p, hsa-miR-7159-5p, hsa-miR-3190-5p, hsa-miR-5688, hsa-miR-300, hsa-miR-6726-5p, hsa-miR-3188,
hsa-miR-6842-5p, hsa-miR-4505, hsa-miR-4755-5p, hsa-miR-211-3p, hsa-miR-3166, hsa-miR-4313, hsa-miR-6828-5p, hsa-miR-6854-5p, hsa-miR-522-3p, hsa-miR-20a-5p, hsa-miR-579-3p, hsa-miR-186-3p, hsa-miR-6780b-5p, hsa-miR-345-3p, hsa-miR-577, hsa-miR-6512-5p, hsa-miR-3175, hsa-miR-6890-5p, hsa-miR-383-3p, hsa-miR-6883-3p, hsa-miR-339-5p, hsa-miR-130b-5p, hsa-miR-5694, hsa-miR-330-5p, hsa-miR-299-5p,
hsa-miR-302b-5p, hsa-miR-363-3p, hsa-miR-4309, hsa-miR-4709-3p, hsa-miR-548x-3p, hsa-miR-4635, hsa-miR-5093, hsa-miR-4478, hsa-miR-384, hsa-miR-212-5p, hsa-miR-519d-5p, hsa-miR-550b-2-5p, hsa-miR-10a-5p, hsa-miR-4638-3p, hsa-miR-7703, hsa-miR-4667-3p, hsa-miR-891b, hsa-miR-4252, hsa-miR-1324, hsa-miR-640, hsa-miR-216a-3p, hsa-miR-1248, hsa-miR-1912-3p, hsa-miR-4649-5p, hsa-miR-5706,
hsa-miR-1237-3p, hsa-miR-145-3p, hsa-miR-4281, hsa-miR-6768-5p, hsa-miR-6741-3p, hsa-miR-920, hsa-miR-942-5p, hsa-miR-6884-5p, hsa-miR-182-5p, hsa-miR-6842-3p, hsa-miR-4436a, hsa-miR-548ab, hsa-miR-4742-5p, hsa-miR-6767-3p, hsa-miR-526b-3p, hsa-miR-508-5p, hsa-miR-3686, hsa-let-7b-5p, hsa-miR-3189-3p, hsa-miR-759, hsa-miR-1538, hsa-miR-4707-5p, hsa-miR-3659, hsa-miR-4279, hsa-miR-4696,
hsa-miR-6887-3p, hsa-miR-5010-3p, hsa-miR-190a-3p, hsa-miR-4483, hsa-miR-3675-3p, hsa-miR-4781-5p, hsa-miR-4649-3p, hsa-miR-6510-5p, hsa-miR-5192, hsa-miR-6819-3p, hsa-miR-3153, hsa-miR-6826-3p, hsa-miR-378i, hsa-miR-875-3p, hsa-miR-4773, hsa-miR-331-3p, hsa-miR-548c-3p, hsa-miR-204-5p, hsa-miR-6813-5p, hsa-miR-4739, hsa-miR-4787-5p, hsa-miR-155-5p, hsa-miR-4727-3p, hsa-miR-127-3p, hsa-miR-1913,
hsa-let-7a-2-3p, hsa-miR-4509, hsa-miR-650, hsa-miR-410-3p, hsa-miR-873-3p, hsa-miR-6840-5p, hsa-miR-377-5p, hsa-miR-6881-3p, hsa-miR-23a-5p, hsa-miR-26a-1-3p, hsa-miR-3680-3p, hsa-miR-3606-5p, hsa-miR-4452, hsa-miR-3613-5p, hsa-miR-296-5p, hsa-miR-1229-3p, hsa-miR-92a-3p, hsa-miR-183-5p, hsa-miR-5196-3p, hsa-miR-876-5p, hsa-miR-4482-5p, hsa-miR-4662a-3p, hsa-miR-3130-3p, hsa-miR-192-5p, hsa-miR-5089-5p,
hsa-miR-3198, hsa-miR-367-3p, hsa-miR-4645-5p, hsa-miR-199b-3p, hsa-miR-338-5p, hsa-miR-4793-3p, hsa-miR-5000-3p, hsa-miR-155-3p, hsa-miR-4697-5p, hsa-miR-4294, hsa-miR-4305, hsa-miR-4712-5p, hsa-miR-4782-5p, hsa-miR-29c-3p, hsa-miR-376a-3p, hsa-miR-6856-3p, hsa-miR-1227-3p, hsa-miR-4501, hsa-miR-548ah-3p, hsa-miR-6821-5p, hsa-miR-3646, hsa-miR-301b-5p, hsa-miR-6085, hsa-miR-4428, hsa-miR-1304-3p,
hsa-let-7f-1-3p, hsa-miR-520g-3p, hsa-miR-142-5p, hsa-miR-645, hsa-miR-4520-3p, hsa-miR-219b-5p, hsa-miR-6750-5p, hsa-miR-6846-5p, hsa-miR-1225-3p, hsa-miR-195-3p, hsa-miR-323a-3p, hsa-miR-506-5p, hsa-miR-7154-5p, hsa-miR-5695, hsa-miR-548t-5p, hsa-miR-301a-5p, hsa-miR-6739-3p, hsa-miR-210-3p, hsa-miR-6508-3p, hsa-miR-548az-3p, hsa-miR-506-3p, hsa-miR-6717-5p, hsa-miR-3672, hsa-miR-507, hsa-miR-4639-3p,
hsa-miR-1287-5p, hsa-miR-3187-3p, hsa-miR-3124-3p, hsa-miR-4534, hsa-miR-4519, hsa-miR-1277-5p, hsa-miR-548b-5p, hsa-miR-4524a-3p, hsa-miR-8054, hsa-let-7e-5p, hsa-miR-130a-3p, hsa-miR-6882-5p, hsa-miR-6131, hsa-miR-5001-3p, hsa-miR-548ar-5p, hsa-miR-302c-3p, hsa-miR-4502, hsa-miR-4755-3p, hsa-miR-5589-3p, hsa-miR-6753-5p, hsa-miR-6090, hsa-miR-6721-5p, hsa-miR-4511, hsa-miR-374b-5p, hsa-miR-6809-5p,
hsa-miR-4726-5p, hsa-miR-6797-5p, hsa-miR-6504-3p, hsa-miR-488-3p, hsa-miR-4432, hsa-miR-5591-5p, hsa-miR-552-3p, hsa-miR-5047, hsa-miR-7847-3p, hsa-miR-6126, hsa-miR-4690-5p, hsa-miR-381-3p, hsa-miR-200c-3p, hsa-miR-144-5p, hsa-miR-4772-3p, hsa-miR-5004-3p, hsa-miR-25-3p, hsa-miR-4680-5p, hsa-miR-6819-5p, hsa-miR-3190-3p, hsa-miR-520h, hsa-miR-4655-5p, hsa-miR-96-5p, hsa-miR-649, hsa-miR-548ae-3p,
hsa-miR-4756-5p, hsa-miR-378d, hsa-miR-3622a-3p, hsa-miR-1224-3p, hsa-miR-4524a-5p, hsa-miR-9-5p, hsa-miR-3689d, hsa-miR-30b-3p, hsa-miR-4716-3p, hsa-miR-3923, hsa-miR-4668-5p, hsa-miR-6501-5p, hsa-miR-93-5p, hsa-miR-5196-5p, hsa-miR-6737-5p, hsa-miR-603, hsa-miR-451a, hsa-miR-4455, hsa-miR-6745, hsa-miR-6888-5p, hsa-miR-296-3p, hsa-miR-423-5p, hsa-miR-7161-5p, hsa-miR-191-3p, hsa-miR-708-3p,
hsa-miR-203b-5p, hsa-miR-574-5p, hsa-miR-615-3p, hsa-miR-509-5p, hsa-miR-7978, hsa-miR-181b-5p, hsa-miR-1468-3p, hsa-miR-1184, hsa-miR-548c-5p, hsa-miR-423-3p, hsa-miR-4498, hsa-miR-23b-5p, hsa-miR-4749-5p, hsa-miR-1180-5p, hsa-miR-378a-5p, hsa-miR-544b, hsa-miR-4728-5p, hsa-miR-485-3p, hsa-miR-466, hsa-miR-4423-3p, hsa-miR-8085, hsa-miR-222-3p, hsa-miR-548h-3p, hsa-miR-2861, hsa-miR-1238-3p,
hsa-miR-6832-3p, hsa-miR-6848-3p, hsa-miR-3622a-5p, hsa-miR-4704-3p, hsa-miR-378c, hsa-miR-6716-3p, hsa-miR-8063, hsa-miR-8052, hsa-miR-7110-5p, hsa-miR-33a-5p, hsa-miR-548f-5p, hsa-miR-655-3p, hsa-miR-623, hsa-miR-1202, hsa-miR-136-5p, hsa-miR-196a-5p, hsa-miR-4458, hsa-miR-3613-3p, hsa-miR-372-5p, hsa-miR-96-3p, hsa-miR-590-5p, hsa-miR-5194, hsa-miR-6774-5p, hsa-miR-6877-3p, hsa-miR-5003-3p,
hsa-miR-31-5p, hsa-miR-4699-3p, hsa-miR-610, hsa-miR-6831-5p, hsa-miR-338-3p, hsa-miR-21-5p, hsa-miR-3927-5p, hsa-miR-1268b, hsa-miR-6838-5p, hsa-miR-4768-3p, hsa-miR-7854-3p, hsa-miR-4789-3p, hsa-miR-1285-3p, hsa-miR-376b-3p, hsa-miR-365a-5p, hsa-miR-6740-3p, hsa-miR-3174, hsa-miR-4471, hsa-miR-548j-5p, hsa-miR-1281, hsa-miR-6780a-5p, hsa-miR-1914-3p, hsa-miR-512-3p, hsa-miR-3065-3p, hsa-miR-3674,
hsa-miR-548at-5p, hsa-miR-4757-5p, hsa-miR-1247-3p, hsa-miR-4666a-3p, hsa-miR-548ay-3p, hsa-miR-6865-3p, hsa-miR-1301-5p, hsa-miR-6798-3p, hsa-miR-135a-5p, hsa-miR-490-3p, hsa-miR-6836-3p, hsa-miR-519d-3p, hsa-miR-302a-3p, hsa-miR-6885-3p, hsa-miR-3664-5p, hsa-miR-4529-5p, hsa-miR-152-3p, hsa-miR-4514, hsa-miR-4774-5p, hsa-miR-184, hsa-miR-668-3p, hsa-miR-545-3p, hsa-miR-1471, hsa-miR-520f-3p, hsa-miR-6769b-3p,
hsa-miR-146a-3p, hsa-miR-205-5p, hsa-miR-5698, hsa-miR-1468-5p, hsa-miR-1911-3p, hsa-miR-6739-5p, hsa-miR-15a-5p, hsa-miR-6827-5p, hsa-miR-6742-3p, hsa-miR-6808-5p, hsa-miR-1205, hsa-miR-619-5p, hsa-miR-548n, hsa-miR-6857-5p, hsa-miR-374a-5p, hsa-miR-378e, hsa-miR-1289, hsa-miR-570-3p, hsa-miR-125b-1-3p, hsa-miR-4460, hsa-miR-4637, hsa-miR-3180-5p, hsa-miR-2116-5p, hsa-miR-1323, hsa-miR-6862-3p,
hsa-miR-4707-3p, hsa-miR-6881-5p, hsa-miR-6727-3p, hsa-miR-130a-5p, hsa-miR-3145-5p, hsa-miR-509-3-5p, hsa-miR-6769a-3p, hsa-miR-142-3p, hsa-miR-8080, hsa-miR-4725-3p, hsa-miR-4424, hsa-miR-4643, hsa-miR-3688-3p, hsa-miR-6506-5p, hsa-miR-411-3p, hsa-miR-4324, hsa-miR-500a-3p, hsa-miR-3116, hsa-miR-519e-5p, hsa-miR-6883-5p, hsa-miR-548d-3p, hsa-miR-4799-5p, hsa-miR-4728-3p, hsa-miR-3622b-5p, hsa-miR-6165,
hsa-miR-6794-3p, hsa-miR-936, hsa-miR-3120-3p, hsa-miR-520b-3p, hsa-miR-6068, hsa-miR-26b-5p, hsa-miR-571, hsa-miR-324-3p, hsa-miR-486-5p, hsa-miR-3922-5p, hsa-miR-4518, hsa-miR-22-3p, hsa-miR-6782-5p, hsa-miR-501-3p, hsa-miR-633
